GDP-dissociation inhibitor activity
Xenopus tropicalis, Gene Ontology annotations

Prevents the dissociation of GDP from a GTPase, thereby preventing GTP from binding.

Identifier: GO:0005092
Synonyms: GDI
Parent terms: is a GTPase regulator activity
Child terms with annotated genes: Rab GDP-dissociation inhibitor activity (3); Rho GDP-dissociation inhibitor activity (3)
Aspect: molecular function
Evidence codes: IBA biological aspect of ancestor; IEA electronic annotation; ISS sequence or structural similarity

Genes annotated directly (4):
- gpsm1 (G-protein signaling modulator 1): enables, IBA
- gpsm2 (G-protein signaling modulator 2): enables, IBA
- eif5 (eukaryotic translation initiation factor 5): enables, IBA
- sh3bp4 (SH3-domain binding protein 4): enables, ISS

Genes annotated directly: enables, IEA (4):
chm, gdi1, gdi2, LOC101730580

Further genes annotated to more specific terms (3):
arhgdia arhgdib arhgdig
